Organism: Mus musculus (genes given as human orthologs)
Source: Harmonizome dataset Allen Brain Atlas Adult Mouse Brain Tissue Gene Expression Profiles
Set type: tissue
Association: gene-tissue associations by differential expression of gene across tissues
Measurement: gene expression by in situ hybridization

High expression (1060):
KIF9, NPTX2, SAXO6, COLEC10, VWA3B, KLRB1, PTPDC1, KREMEN1, EFHC1, CFAP157, DNAJA4, SYK, TEKT1, CHRNA3, DALRD3, MYO1H, TTC29, SPDEF, PKIB, PDAP1, TDRD1, ABCC4, MGAT4C, NECAB3, CHEK2,
SERPINF2, CCDC180, DRC2, TM4SF1, INSL6, SERP1, PAPSS2, DNAH9, RSPH14, DRC9, GPBP1, PAX3, ADRA2C, USP53, CFAP161, PDE6C, RPSA, CA3, LRRC46, HARBI1, RASSF1, MAP10, ULK4, NFKB2, HOATZ,
NCAPD3, DNAI3, CGA, HTR4, CCDC60, SPP2, WDR27, TTC36, PRDX6, ICE2, TTC27, SLC25A41, AMN1, YWHAG, DYNC2I1, WWTR1, POGLUT2, CFAP141, RFC1, FXYD3, CCDC187, TMEM67, SLC25A42, RGCC, TTC16,
COL5A3, RBPMS, CNMD, SLC39A11, LMAN1L, NPR2, TRIM8, PCDHGB7, IQUB, DNAJC9, GPR179, DCTN4, KLHL34, CFAP221, ENKUR, AKAP14, ANKRD23, FHAD1, C2orf81, RBIS, UGT2A2, PNP, PMPCA, ZBBX, PPP1R11,
CCDC191, MS4A8, EQTN, TMEM107, CFAP52, DNAH12, ITM2B, AKR7A2, KCTD8, GABBR1, C10orf53, BBOX1, CHCHD4, IL17D, DYNLRB2, NADK, BDH2, CEP112, ZMYND10, RWDD3, MIA, RRAS, CSPP1, SLC35E3, PLPP2,
AKNA, DBX1, FAM167B, LCTL, CFAP43, MZT1, BCAR3, KCTD14, CDHR4, TBC1D16, GPR151, UCHL3, CDH20, ODAD2, DCAF13, KRT75, RXFP4, PPIL4, STOML3, DNAH6, RPL26, OR6N1, STPG4, ARMC3, TNFSF8,
IFT122, RIIAD1, CNPY4, LRATD2, NR2C2, TAC3, VCF1, ALPI, FLVCR1, BRME1, SPAG8, ACOX1, HIPK1, SLC30A8, NLRC5, PSMB8, SPACA9, CFAP126, KRTCAP3, ANKDD1B, HERPUD1, PRSS35, SPA17, EME1, IL4I1,
KIF27, FEM1B, PCNX4, C22orf23, TCTN2, GP1BB, TST, MMP12, CABCOCO1, LEFTY2, USH2A, ZNF277, ANXA2, PDIA4, SUSD2, NRN1L, ZNF23, PPIL6, TMEM229A, AGBL5, UGT2B7, IFT81, CFAP410, ZNF496, EEF2KMT,
PCDHGB6, KRTDAP, DNAI4, JRKL, LBR, DNAJC3, GID4, PRKCQ, IZUMO3, MRPL41, CCNL1, TTLL6, PLCG1, SMAD5, AGTRAP, INMT, SIX5, MRO, LY6G5B, SEMA3D, PATZ1, CCDC89, MSX1, PLEK, BCLAF3,
KLK14, SPEF2, LRRC3B, TAF4B, STXBP4, INHBE, CCDC13, ZMYM4, KIF13A, KLK12, SFT2D1, USP9X, DNAH2, NPR1, LYST, MAU2, TTC4, RSPH4A, DVL1, FAM217B, COL16A1, OBI1, WFIKKN2, ADPRM, CACFD1,
SLC71A1, TUBGCP5, SULF1, DNAJA3, HK2, WRN, NXN, DLEC1, SMYD3, ZNF804B, PTBP1, FADS1, MARK2, FAM221A, SMIM5, GK5, CXorf66, HAUS1, DNAH5, SMARCD1, LRRC18, C9orf40, TBC1D32, ZDHHC1, ZSCAN26,
RNF114, TTLL9, ZNF467, GPR75, TSNAXIP1, MSL3, TEX9, PKD2L2, MAN2B2, RP2, ELK4, PDS5A, MEIG1, CBFA2T3, MORN5, HYCC1, MAP3K6, ACKR5, ADGRF5, PXYLP1, WWP2, TMEM176B, PLCB2, HNRNPF, TOM1L1,
MFSD1, ST18, FZD6, LPAR5, RGMA, RPL13, DAPP1, MARCHF1, ZFYVE21, DPP4, SCARF2, TMBIM1, TEX11, SLC67A1, LRRC14B, CTSC, MORN3, MS4A7, DRC1, HFE, CYP2C8, A3GALT2, RTCB, ZNF384, CCL24,
LSG1, ODAD1, CCAR1, GPR55, TLR9, SNTB1, AS3MT, LRCOL1, LOC730159, IFT46, AXIN2, POFUT1, PCGF5, ZFHX4, CLPSL2, CCDC171, ZAP70, LOC100130301, SSPOP, POR, LAMC3, BBS1, CSRP2, PTPRA, VRK1,
NWD2, HSD17B12, TMEM179B, SLC6A14, SNAPIN, GRIP1, USF3, DYNLT4, RCN1, PRG2, SLC25A27, APOBEC2, TXNIP, NADK2, CR1L, ZNF354A, SLC16A3, TEKT3, CYP2C18, LOC728763, PITX1, TMED1, ZNF780A, DEF8, CNST,
UBXN10, MPZL3, GOT1L1, TRMU, NTSR2, OR9A2, RNF38, SUCLG2, TBX22, CERS3, MDH1B, COL11A2, FGG, PLIN1, GNAT2, FADS2, FGFBP1, HPSE2, B9D1, CCR2, HIF1AN, SPACA7, C5, PRELP, SDC2,
STK33, SAXO2, CA9, DNAH11, ITGA1, MUSK, CLPP, RAB33A, SAMD11, CFAP53, C20orf96, ID3, ALDH4A1, ABCG2, MTRFR, NEDD9, CHP2, PCED1B, ZNF777, MLF1, RSPH3, CCL25, CXCR1, TBC1D25, LRP6,
UBQLNL, DNAJB13, SLC7A11, CFAP54, SLC25A18, POT1, VRK2, MED16, CRX, ZFP41, IFITM3, CSNK1G3, FAM117B, OR5AR1, LPAR1, DBI, TRIM55, CHIA, HYOU1, RHPN1, MARVELD1, PLAU, C4orf46, BCL2A1, ACSS1,
LOC100652824, TMEM8B, PRSS45P, HSP90B1, CD82, JPT2, CCDC57, PADI2, DRC11, LOC102723903, BARHL2, TMEM87B, POPDC2, RASSF9, CYP21A2, IRF7, KLHL22, ARV1, SPATA18, OR11H6, MRPL33, VWA3A, ANKRD6, NFAT5, IRX2,
CLTRN, FSIP1, FITM1, CHRNB3, UBAP2, CRB2, MRRF, TTLL3, CFAP100, MOB3A, SNX9, TLCD2, COQ3, CBX7, RPP25, PTCRA, SERPINB12, GUCY1B1, ROBO1, CIMIP5, OR1J1, WFDC1, PCDHB5, CCR8, CRYBG3,
PNMA5, TULP3, DCHS1, ZKSCAN5, AGBL3, SORBS3, NOS2, MYF5, KIFC2, DUSP22, RP1L1, SEBOX, FZD7, SLC10A2, ASCC1, PDLIM4, CYB5D2, ZNF628, DNASE1, BEND7, QPCTL, COBLL1, ZNF726, GGCX, CNOT8,
MROH6, ANKRD1, NIPAL2, RIN3, HIF3A, LRP4, ILK, LTAP1, PPM1N, KCNH2, REG1B, KMT2E, DNAJC4, RAP1B, LAT2, ANKUB1, C11orf68, HUWE1, TGIF2LX, REG3A, UGT3A1, IFT43, DPP7, WDFY1, F2R,
AK7, CLPTM1, AIG1, ARL4A, CLDN18, RHBDD1, PM20D2, CCDC97, VSTM2B, TMEM17, AK4, ELFN1, FAM220A, KLHL1, SPECC1L, EDDM3B, UGT2A1, FAM234A, CERS6, ZNF354B, STOX2, CD109, MALL, FBXO25, COL15A1,
KIDINS220, DNALI1, ZP3, IL10RB, FCGR2B, BANF2, CPD, FAM161B, GJA5, NEK8, ODAD3, PRXL2A, CCL17, PKIA, HGH1, EPYC, EPOR, NPRL3, KIAA0232, DYNC2LI1, ZBTB11, SSC4D, ID1, SYT15, CRELD2,
DENND2B, SLC6A12, CDC42BPG, WBP1, MBD3, NAALADL2, SS18, CPXM1, RALGAPB, ALOXE3, ZPLD1, BTG4, OSR1, EDN1, FAM169A, USF2, PPARGC1B, OR10Q1, GLG1, CALML5, DERL1, PTX4, NEXN, PCDHGB4, C8B,
WDR44, FGFBP3, LRCH2, CBLN2, RHBDL1, UNC13D, RDH10, DUSP11, KCTD18, MESP1, CLEC1A, RCN2, TMPO, MYCBP, DDX41, FAM20B, ZNF648, EBP, FUT7, SFI1, CFH, PSMG3, PAMR1, ZNF180, GON4L,
NIM1K, ANO1, DDO, ATP6V1F, WAC, CCT4, CENPM, HDGFL2, DNAAF3, IL5RA, BLK, ETV4, PGAP4, HGD, GRIN2D, HEXIM2, LOC646862, AHNAK, PCDHB8, OR56A4, TBKBP1, SAXO4, MRGPRG, DGKZ, MMUT,
PRR18, CD69, SYCP2, C1QTNF9B, PDIA2, CHST7, IFT38, AJUBA, WRAP53, NBAS, TBX6, MYO1E, TRPM1, OR1Q1, KATNA1, NDUFS4, DLGAP5, HEPHL1, PBK, RAD23B, FAM13C, OSBPL9, PCDHGB2, FXR2, PAX6,
CPNE3, RPL27, ZNRF4, DMAC2L, MID1IP1, KCNA2, NKTR, MAGEE2, TVP23B, OR4Q3, SH2D7, FTMT, TMEM54, TLCD4, UTP18, CHST9, UBE2B, HMGN1, MAOA, MIF4GD, ERMAP, TPGS2, FLCN, DYDC1, NUP98,
SLC39A12, ELP1, FKBP10, ANKRD44, LAMA5, UACA, GATA5, U2SURP, HP, DNAJC17, ZBTB7B, CYC1, RPGR, KXD1, CWF19L2, SCRN1, CIITA, GSX2, PSD4, CASTOR2, CTSA, MMP8, ZNF644, DCTN1, PRPF19,
OSM, SCGN, IL40, NLRP9, SAG, B3GNT1, SLC12A4, POP1, ACOT1, HMCN1, GDF5, PLA1A, EIF1AD, BRMS1L, DLX4, SLC51B, SQLE, LGI4, SDCCAG8, RSAD2, CARD19, ADGRG3, EPB41L1, RBPMS2, CHPT1,
SPMAP1, TAOK2, PRPS2, RFX6, SACK1D, ZNF280D, NAGLU, STAG2, SDR42E1, SMYD4, CLDN22, SRSF3, NECAP1, GNAI3, WLS, RCN3, FFAR2, AMT, ST3GAL6, ARFGAP2, FAM167A, MREG, MR1, STK32B, SMOC1,
RARRES2, MTUS2, SRD5A3, CEP126, MYNN, TSPAN6, GPRC5A, PCDHGB3, GABPA, TGM6, ANPEP, SALL3, ZBTB41, FREM2, RFX4, PUS10, TMTC4, PLTP, KBTBD4, ATE1, PAIP2, ATXN7L1, NR0B1, C11orf65, CTNNA3,
EIF3L, TRIM36, TSTD2, KLHL14, CFI, SH3BP4, LIMD1, KRT71, C1S, CDC7, ZBTB4, TOLLIP, POLR1C, SHC3, FLNC, NANOG, ZNF565, RWDD2A, DTX3, PGRMC2, RGL2, PLA2G4F, NAP1L3, TRAPPC14, SAXO5,
CEP192, TMEM74, ZFTA, CFAP57, FGF16, GALNT7, KCNH8, DCDC1, TDO2, DDX50, AQP4, CCNA1, NT5C3A, NUDT22, WNT5A, PRPF3, HPDL, LOXL4, HTR2C, OR4N5, H2AC15, EPCIP, FRMPD2, FCSK, SPEN,
DYNC2H1, PCDHGA10, IFT54, REST, CARMIL1, RNF169, DISP3, MTCH1, DUSP23, CRLF1, ARID1B, KIAA0825, KRT17, SCNN1A, CAPSL, NDUFA1, MTX2, FBXW11, CFDP1, ST8SIA2, TMEM37, GUCY2C, RNF111, ZFYVE1, GMNC,
MCCC1, VEZF1, LECT2, HNF4G, FARP1, BBS9, IDS, DNTT, ALG3, MUC15, STK36, PTPN1, PLEKHM3, WNK2, KIZ, TMEM266, SUCO, SLC66A1, SENP6, UBN2, DCPS, AMTN, PFDN5, COLGALT1, TMC7,
STAT6, TCF7L2, RSPO4, CD63, CD46, LGALS3BP, KLHDC7A, IFT52, STAG1, MAP3K19, TNFSF4, OR2AG1, OR51S1, HYAL4, MCTS1, WIF1, PRSS58, DNAH7, MYO7A, UBR3, NDST4, GORAB, COG5, KRABD3, DUOXA2,
LHFPL2, LPXN, RNASE9, ZBTB25, C16orf46, ARMC10, FCGRT, LCN9, CES5A, PAM, VWF, LRRC63, CCNK, ACAD10, IRX3, STX7, MMP10, CLPS, C12orf60, MED25, TCEANC, OR10W1, SLC24A1, SF3A3, MIOX,
LIF, CD209, CCL3L3, SPRY4, MTSS2, PIGB, AEBP1, WDR83, CSDE1, MARCHF4, CASKIN1, RSPO3, NUP133, NKAIN3, PSME1, DCP1B, TSSK4, CLIP1, TYK2, LRRN4, GLYCTK, FYB1, UAP1L1, TMOD4, TUBAL3,
PLEKHG2, ZFYVE16, LYRM2, PAOX, PLAC1, CDADC1, REEP2, PNLIP, BRF2, HINT2, PSIP1, ARHGAP9, LRP5, CERS5, MNMIP1, DSP, RAB21, ZNF585A, FBXO47, KRT18, CYB561D2, ARMCX1, MDM4, RAD1, AHDC1,
CADPS2, NOTCH4, SLC35E4, SOS2, MINDY4, KLRG2, OR4C3, AGXT2, CFAP70, SUPT4H1, NINJ2, UVSSA, HEATR6, SPSB3, PDCD1LG2, MGME1, HOXD8, MCM7, KRT81, RPL6, HDAC8, CHST10, VSIG8, ATG9B, RLN3,
SHPK, SEMA6C, PLA2G6, IDNK, SF3B2, PILRA, RHOBTB2, PDE3A, SRPX2, CHODL

Low expression (539):
LCMT1, GLIS1, ZFAT, CD302, VCPIP1, GSTM5, RIPK2, CXCL16, CCDC14, NAA60, NASP, LARP7, TXLNA, CRISPLD2, THBD, RUSC1, SLC17A5, SLC16A8, TRAPPC1, RNPEPL1, CPAP, HTRA1, GPT, ABCC1, SLC16A6,
CNDP2, CTH, ZKSCAN8, DMRT1, KCNH3, NSUN5, EXOSC6, NIPBL, RAB7B, ATP6V1B1, PRKCI, SEPTIN1, TLE6, ENTR1, PIPOX, SDF2L1, ABCF1, GTF2H2, PHTF1, PROCR, CFAP298, IQCC, MRPS18B, ST6GALNAC6, NIBAN1,
ANKRD49, BBLN, P4HA2, XDH, BRIX1, PPM1J, SRMS, FKBP8, UNC119B, PDGFB, OAZ2, TNN, SERTAD1, QTMAN, RARRES1, FAM149B1, GAB2, RANBP3, LRFN4, RAB5IF, LSM2, IL7, KRT23, KPLCE, CEP162,
PYROXD1, FBXL9P, THG1L, PRELID3A, TRIM54, DPF2, INTS7, ZNF750, WDR70, HSPA14, LRRC26, TMEM140, VPS4A, PPL, ZNF613, ARFIP1, CHPF, PROSER1, C5orf47, IAPP, TBX15, DVL2, MSRB2, UGT2B10, ITGB3,
GRM1, NMRK1, FAR2, AP4B1, PROZ, ABCA6, ABCA8, PCDHAC2, TTC23, IGF2BP3, NFU1, GRAMD1B, GNMT, TSGA10IP, SPDL1, NUAK1, COX11, AOC3, ATG10, CLIP4, ANKS6, GTF2F2, NOAZFP, GYPC, ZIK1,
POLR3A, IGSF23, SLITRK5, GLRA4, KGD4, SAA1, EFNA3, KIF2C, C21orf91, SAMD4B, SNRPB2, ARHGEF9, C1QTNF12, ANKRD35, TMC2, BRPF3, COL4A2, CDCP2, FAT1, TSPEAR, FGFR1OP2, SH3BP5, TEX22, KCNQ4, EZR,
DUOXA1, SCN4A, PDE11A, GEN1, TIPIN, NFYB, MAP3K13, GSDMA, RNF40, DFFA, EVC2, POLD4, HNRNPU, SLC16A14, ELOC, CRY2, NRTN, DGLUCY, BNIP1, CENPI, TRAF4, UBA7, TENM4, CAVIN2, ACADS,
STN1, ERCC4, POLR3GL, NPHP4, PCMTD1, C1orf116, RNF167, C3orf38, MSLN, P2RX3, AKAP3, ZNF143, SARS2, PDE10A, SHB, CRHR2, SLC25A30, SYCN, TUT7, BAX, TNF, CCL21, NT5C1B, PRR14L, ADRB2,
WDR11, GPX6, BICDL1, SYNRG, MAIP1, AMELY, CSNK2B, CDYL, CCKAR, TRMT5, ZCCHC4, ZC3HC1, MET, RNF139, FCMR, BCKDK, UBE2G2, PTPN22, TXN, MRPS12, APBA2, SLC35F4, KCNH5, SIRT5, AMZ1,
ANGPTL2, CIB3, TAS2R1, SLAMF7, MED23, ZNHIT1, HCN1, CREM, METRNL, ZYX, MYBPH, ANKRD16, MRPL12, SYCE2, APBB2, GALNT11, TIMD4, MUC13, TMEM128, PPP1R9B, SERINC3, DNAAF2, POF1B, NOG, ACAP3,
LRRC73, HNF1A, PLET1, CRACR2A, PHLDA2, PCDHB14, TCAF2, ETV3, SURF2, SLC27A3, NTRK3, USP13, EPC2, TRIB2, TXNL4A, SIRT3, KMT5C, CDV3, OSGIN2, SBSN, ZNF112, USP48, ZDHHC13, OXTR, KIT,
PARP3, PRR3, ARC, JARID2, GPATCH2L, SALL1, RAB29, BID, MSGN1, DDX27, TRMT61A, CCN2, TEAD4, CENPN, B3GNT8, HDLBP, METTL6, S100A5, CSNK1D, EEF1AKMT1, G0S2, LMO2, CTF1, TMEM147, NEUROD4,
WARS2, LSM4, TM6SF1, NRAS, ZIC4, NEK2, MYO5B, PAICS, LAMA3, HAS3, SLC45A1, BUD23, CAND1, ERICH6, IFIT2, HENMT1, SOST, GABRP, ATG9A, CHRNA10, ZNF148, THTPA, SLC12A8, CYP1A2, XRCC6,
PCDHB12, KLK7, PPP2R2A, CHD1, DACH1, NLRC3, TSSK1B, PDCL, SNRNP27, GDNF, TIMM50, TRMT6, ZDHHC16, SYTL5, GPAT2, SSTR3, EVA1C, TRDMT1, TLE1, GPATCH1, MRPS35, TNPO3, JADE1, WDR73, S1PR4,
CRABP2, GTF2H1, MICU1, P2RX4, TMEM101, APOM, MICAL2, PCDHB2, NAPA, DLX1, CEP290, NFIL3, GSTO1, HELQ, PRPH, NANOS2, PHACTR1, PEX14, FHL2, TSSC4, HHIPL1, RYK, PRRG4, TMEM131, TLR8,
CTNND2, CCBE1, PDCD11, ABCC6, ANTXRL, SERINC4, EHD2, SIL1, MAP3K1, GANC, GET3, ZNF362, SPC24, SLC28A2, RBCK1, CSRNP1, RPH3A, COPS8, LRRIQ1, IL18BP, SAMD15, C1orf146, KIF21B, GALK1, SKIDA1,
NEUROG1, PSMB2, CCDC198, CYFIP2, MAPKAP1, FGF20, FDX1, OTULINL, BMAL2, NLRP10, COQ5, TFEC, PCDHB11, MRPS21, IGSF3, ULK1, TBL3, APLF, CCDC157, PCTP, TRPM5, LAMB3, CHRND, ASIC5, P2RY2,
SLC11A2, CACNB4, HTR7, IPO13, NFASC, SIX1, TRAPPC2L, AZIN1, TCTA, ACTB, TENT4A, MED31, PKP3, VWA2, ADAMTS8, ZBTB38, CHRNA1, CIAPIN1, DEPP1, INSR, RPS6KL1, CYP4F8, MELK, PLEKHA1, SLC25A22,
SOX21, RSF1, OSBPL6, JMJD4, EI24, DEXI, GBA1, NR1H3, CCL20, MTF1, KLHL24, ZRANB3, COMMD9, HNRNPH2, TMEM139, FANCM, RRAGA, YIPF6, BRMS1, FPR2, MOS, CIMAP2, IFT74, FAM199X, DKKL1,
PPP2CA, FAM171A1, KAT14, ST8SIA5, LCOR, BOLL, SPATA19, TMEM143, FOSL2, PCDHA12, CDK1, PPME1, KCNV1, SBNO1, LDB2, FBXO8, ELK1, IL17RD, P3H1, FGF9, TRAPPC2, HAPSTR1, ATP12A, URB2, KRT7,
OR51D1, LGALS2, KIN, TLN2, CPVL, GLS, UBE2E2, ARHGAP25, PPP1R7, BFAR, HOXB8, ZNF691, RUNDC1, NXNL2, CD226, PRSS16, XPA, PRSS12, CEP57L1, MCRS1, KASH5, OR13G1, COL20A1, BRD3, ABCC8,
NIT1, C1QBP, TAS2R14, QPCT, PAK6, HNF1B, MRPL3, GDF2, RARB, PHF12, DCAF10, SH3TC2, GSDMD, USH1C

Set: dorsal part of JcP
